Organism: Homo sapiens
Source: miEAA, NPInter mature

microRNAs (20):
- hsa-miR-105-3p
- hsa-miR-1178-3p
- hsa-miR-1202
- hsa-miR-1321
- hsa-miR-146a-3p
- hsa-miR-187-3p
- hsa-miR-1914-3p
- hsa-miR-24-2-5p
- hsa-miR-30b-3p
- hsa-miR-374a-3p
- hsa-miR-377-3p
- hsa-miR-421
- hsa-miR-4270
- hsa-miR-513a-3p
- hsa-miR-574-3p
- hsa-miR-579-3p
- hsa-miR-589-3p
- hsa-miR-592
- hsa-miR-616-3p
- hsa-miR-675-3p

microRNA set: HPCAL1
